Wnt
Homo sapiens, Harmonizome dataset InterPro Predicted Protein Domain Annotations

Link: https://www.ebi.ac.uk/interpro/entry/IPR005817
Set type: protein domain
Association: protein-protein domain associations by sequence similarity to domain signatures
Measurement: association by computational motif search

Genes (19):
WNT1, WNT10A, WNT10B, WNT11, WNT16, WNT2, WNT2B, WNT3, WNT3A, WNT4, WNT5A, WNT5B, WNT6, WNT7A, WNT7B, WNT8A, WNT8B, WNT9A, WNT9B
